TSC22D1 (TSC22 domain family member 1)
Homo sapiens, ChEA3 tissue library, prostate

Content: genes co-expressed with the factor in samples of this tissue

Co-expressed genes (300):
DPY19L3, SORBS2, FARP1, XBP1, FOS, ZFP36, DDX17, GK5, ENOSF1, N4BP2L2, CSGALNACT1, ZNF875, LRCH1, NR4A1, MRTFB, BTG2, ABCA5, LPAR6, ZNF587, ZNF331, DUSP1, RBM47, VMP1, ZNF841, ARID1B,
ARHGAP12, SMAD4, KLK2, ZNF532, UTRN, NPIPB4, ARHGEF38, ZBTB20, ATXN1, CGNL1, RP11-274B21.1, WSB1, MTMR10, SYT17, PDE3B, CRY2, GPR183, STON1, FMN1, MYO9A, CFLAR, ZNF814, PPP1R12B, MPDZ, SMG1,
ZNF432, NSUN7, TXLNGY, HECTD4, GARRE1, CPNE4, GRK3, PPM1H, CUX2, RGPD6, NR4A2, SLC25A27, SMG1P3, STEAP4, PCCA, TVP23C, RGPD5, ZNF761, ZNF587B, RP11-437B10.1, CHD2, FBXL20, TAB3, NKTR, TSHZ2,
DACH1, ZNF577, FRMD4A, IRS2, PBOV1, MDM4, TPM3P9, SNX1, FBXO32, CATSPER2, MCF2L, KANSL1, HERC2P9, ZNF83, NFIB, ZFX, SECISBP2, TCIM, SMG1P1, OGT, PPP1R13B, KIF13B, RALGAPA2, AC092881.1, GPM6B,
AFF1, VMAC, RORA, ZKSCAN1, CSPG4P12, PHF21B, NFKBIZ, TPM1, ZMAT1, CACNA1C, AHI1, UTY, NHLRC3, PARP11, GNE, NOTCH2NLA, TMEM220, AFDN, DIP2C-AS1, CRACR2A, GCC2, ATP8A1, RIC3, PLEKHA5, INTS6,
PCSK7, LPP, GTF2IRD2, ZNF33A, BLTP1, KDM5D, ALG13, PDE4D, ZNF224, PNISR, ZNF292, SATB1, PM20D2, PLEKHH1, NBEA, FOXO1, FOSB, COG3, CRYBG1, SMAD2, LUC7L, CRISPLD2, HOMER2, HOOK3, LDLRAD4,
ZNF417, RP11-188C12.2, VPS36, SBF2, ASH1L, CPLANE1, BAZ2B, PNRC1, PBX1, INO80D, VPS13C, SHPRH, SLC22A23, WDR27, FAM120B, CA5B, ZNF704, AC074141.3, SOCS2, ZNF350, MACF1, ZNF765, GPRASP1, RALGAPA1, TTC3,
UBAP1L, GSAP, RP11-124L9.2, EGR1, ATF3, BMPR1A, ARL17B, NPIPB5, SYTL4, ZNF528, ZNF606, ZNF493, GOLGA8N, MARF1, TBC1D8, ARHGEF7, SH3YL1, CREBRF, NEDD4L, ZNF226, MSI2, ZNF280D, ZNF440, AKAP13, ZNF506,
MFSD1P1, PCMTD1, SYNPO2, ZNF439, CHD9, SHANK2, NPHP3, ZNF333, ANKH, ZNF552, KLF3, MBD5, LRIG1, GLB1L3, VPS13D, PARM1, AF111168.1, TNRC6B, POU5F2, CDKL5, PARVA, SETBP1, SLC22A5, CCDC125, MON2,
ENTPD5, TP53BP1, FGF13, KLK3, MYH11, ZNF562, PHF12, APOLD1, FAM135A, MAML2, RFFL, CSRP1, ZNF662, AAK1, APOL4, NBPF9, CLMN, DPY19L2P1, PRKCH, ATXN7, FAM221A, GOLGB1, LRRTM2, SORBS1, TBCK,
RP11-347C12.1, LRRC37A3, GTF2IRD2B, ICA1L, TET2, HELB, RNF144B, ARL17A, BCAS3, CLN5, CYTH1, ABI2, REV3L, UNC80, IL1R1, MAP3K5, RP11-64K7.1, BCL2L2, TAS2R30, UNC5C, PLA2R1, PCF11, TMEM178B, HLA-DQA1, CCSER1,
ACCS, CACNB2, NHLRC2, DIP2A, CDRT4, ZFP14, ATXN3, ZNF586, KMT2A, TACC2, GPR18, CD302, PHC3, REL, AL136097.1, TMEM63A, AC009060.1, SPIDR, LRRC37A2, LONP2, DPY19L2, WNT5B, ECHDC2, ANKRD36, RHOB
